Organism: Homo sapiens
Source: ChEA3 tissue library, osteoblast
Content: genes co-expressed with the factor in samples of this tissue

Co-expressed genes (300):
MAN1A2, USP38, TRAPPC11, ZNF623, ANKRD50, SEC31A, TRAPPC8, IDE, TNKS2, ZNF81, ZNF398, ZNF615, CMTR2, MTDH, BRD10, UBR2, SETX, SGMS2, KLHL9, SKIC3, MON2, ANKRD13C, FHIP2A, CDH11, PLEKHA8,
ZNF17, ATAD2B, ZBTB11, ZNF671, SCYL2, HYCC2, DOP1A, RAB30, SLC30A4, PHF20L1, KIDINS220, ZNF75D, ZYG11B, TRIM13, ATP11B, HECTD1, ZNF616, ANKIB1, USP34, GNAQ, LNPEP, CAMSAP2, DDI2, ZNF566, TPP2,
MED13, ZNF570, ATR, ARHGEF12, BTBD7, ZNF134, RNF180, VPS13B, RALGAPA1, SCAF11, STAM2, ITSN2, DCAF17, LCA5, COG3, BMPR1A, MFAP3, TMEM117, FNDC3B, PIKFYVE, LATS1, PIK3C2A, ARHGAP35, GOLM2, LRRC37A16P,
RELCH, CAPN7, LNX2, ARMCX5, UBR3, CCSER2, RP11-113D6.10, NF1, HCFC2, DNAJC3, NCKAP1, DPY19L3, RALGAPB, ZNF112, FRS2, WDR7, AFF4, PDZD8, SERAC1, GSK3B, PIGN, MPDZ, LMBR1, ZNF548, LPP,
ATG2B, UBE4A, MIA3, LONP2, SETD7, TMED10, SEL1L, EFR3A, USP24, ZNF287, PEAK1, ZBTB10, SOS2, PPIP5K2, ZNF12, TTC3, OR2C3, MAP1A, FKBP9, ZNF879, HEATR5A, PLEKHM3, BRAF, VPS50, ZNF800,
ZNF776, RAB3GAP2, ALPK2, ZNF624, RANBP2, ZNF234, DNAJC10, DMXL1, ZMYM4, ZNF189, EBLN2, TASOR2, ZDHHC21, FEM1B, XPR1, CLTC, USP9X, ATRN, ZNF221, NUFIP2, PTAR1, NAP1L3, TBCEL, DNAJB14, ZNF304,
CLCC1, TAOK1, CSPP1, KLHL20, DICER1, LRP6, AP4E1, DNAH10OS, TMCC1, FARP2, SHPRH, CLDN18, MICU3, SGMS1, ZNF573, ELK4, INO80D, ZNF417, EDEM3, ZNF354C, FAM171B, ATMIN, RBM12B, LPGAT1, ZXDB,
VPS54, ZFHX4, CYP1B1, BBS9, UBN2, ZHX1, HEATR5B, HYCC1, ZNF322, MFN1, IRAK4, ATF2, ZNF329, COP1, ZNF148, LINS1, USP45, ZFP30, SLC37A3, TMEM168, ZMYND11, ZNF780B, IL13RA1, ZNF132, CHST15,
ZNF621, KIAA0232, ZFP69, RC3H2, EXOC8, GALNT1, ZNF18, RAB3GAP1, AFAP1, NAA30, FZD7, AKAP11, FAT4, SMG1, CASD1, TM9SF2, RAB11FIP1P1, TRAPPC10, ZNF594, CFAP97, VCAN, PHKB, SLC30A7, ZNF181, SNX13,
ALS2, BMPR2, SLC35F4, ZKSCAN8, ZBTB41, VPS36, TEAD1, PYGO1, RSPRY1, ASH1L, TMTC3, MAPK1, NCOA2, MBNL1, AC013264.1, ZNF45, CPLANE1, COG5, ZBTB33, SPOPL, EVI5, SPAST, ZC3H11A, PTPRG, MYOF,
ZFYVE16, MED23, DENND1B, AKAP9, ZNF25, ARB2A, CUL5, DAAM1, AHR, MAP4K5, ZNF613, MYO1E, WWP1, ZNF441, SENP6, ZNF836, ZKSCAN1, CGGBP1, SEPTIN11, ZNF449, MKLN1, IARS1, HOOK3, CHD9, RAB11FIP2,
INPP4A, FER, ZFP37, VWA8, ZNF41, ZNF225, PTPRK, EEA1, ARFGEF1, RNF19A, ZNF136, LMF1, TRAM1, PPM1H, RPS6KC1, MIB1, ZNF260, NOTCH2, SNRK, ANKRD17, VPS13D, XRN1, BPTF, KDM5B, ANKRD18EP

Transcription factor: ZNF491 (zinc finger protein 491)
